positive regulation of transcription from RNA polymerase II promoter in response to stress
Homo sapiens, miEAA, miRPathDB GO Biological process mature

microRNAs (13):
hsa-miR-145-5p, hsa-miR-185-5p, hsa-miR-18a-5p, hsa-miR-199a-5p, hsa-miR-200b-3p, hsa-miR-200c-3p, hsa-miR-21-5p, hsa-miR-296-5p, hsa-miR-424-5p, hsa-miR-425-3p, hsa-miR-429, hsa-miR-6815-3p, hsa-miR-92a-1-5p
